GO term: citrate secondary active transmembrane transporter activity
Species: Homo sapiens
Database: Gene Ontology annotations
Description: Enables the transfer of citrate from one side of a membrane to the other, up its concentration gradient. The transporter binds the solute and undergoes a series of conformational changes. Transport works equally well in either direction and is driven by a chemiosmotic source of energy. Secondary active transporters include symporters and antiporters.
Identifier: GO:0071913
Synonyms: citrate carrier activity
Parent terms: is a tricarboxylate secondary active transmembrane transporter activity; is a citrate transmembrane transporter activity
Child terms with annotated genes: citrate:succinate antiporter activity (1)
Aspect: molecular function
Evidence codes: IBA biological aspect of ancestor; IDA direct assay

Genes annotated directly (1):
- SLC25A1 (solute carrier family 25 member 1): enables, IDA PMID:29031613; IBA
